excretory canal morphology variant
Caenorhabditis elegans, WormBase phenotype annotations

Variations in the form or composition of structures made by the processes of the excretory canal cell compared to control (Wormatlas).

Identifier: WBPhenotype:0000704
Parent terms: is a excretory cell morphology variant; is a extracellular component phenotype
Child terms with annotated genes: canal lumen morphology variant (1); excretory canals long (1); excretory canal short (13)

Genes whose perturbation gives this phenotype (34):
- lam-1 (Laminin subunit beta-1): (allele) WB:WBVar00241583
- bltp-3B (Chorein N-terminal domain-containing protein): (allele) WBPaper00040698
- vha-13 (V-type proton ATPase catalytic subunit A): (RNAi) WBPaper00027697
- tbx-33 (Putative T-box protein 33): (RNAi) WBPaper00046953
- exc-8: (allele) WB:WBVar00241582
- vha-8 (V-type proton ATPase subunit E): (RNAi) WBPaper00027697
- ceh-43 (Homeobox domain-containing protein;Homeobox protein ceh-43): (RNAi) WBPaper00046953
- exc-3: (allele) WB:WBVar00241508; (allele) WB:WBVar00241570
- K12H4.t1 (tRNA-Pro): (RNAi) WBPaper00041965
- egg-6 (Leucine-rich repeat-containing protein egg-6): (allele) WBPaper00040698
- snfc-5 (SWI/SNF Subunit INI1 DNA binding domain-containing protein): (RNAi) WBPaper00046953
- let-526 (ARID domain-containing protein): (RNAi) WBPaper00046953
- let-653 (Protein let-653): (allele) WB:WBVar00242198
- arx-1 (Actin-related protein 3): (RNAi) WBPaper00046953
- let-51: (allele) WB:WBVar00241677
- mig-6 (Papilin): (RNAi) WBPaper00004504
- ifb-1 (Intermediate filament protein ifb-1): (RNAi) WBPaper00041965
- exc-5 (DH domain-containing protein): (allele) WBPaper00040156
- ifc-2 (IF rod domain-containing protein;Intermediate Filament, C;Intermediate filament protein ifc-2): (allele) WB:WBVar00241537; (RNAi) WBPaper00056896
- exc-6 (Excretory canal abnormal protein 6): (allele) WB:WBVar00241542
- mua-6 (Intermediate filament protein ifa-2): (RNAi) WBPaper00004761
- pros-1 (Homeobox protein prospero homolog 1): (allele) WBPaper00028924; (RNAi) WBPaper00041965
- let-4 (Leucine-rich repeat-containing protein let-4): (allele) WBPaper00040698
- exc-9 (Cysteine-rich protein 1): (RNAi) WBPaper00031650
- sptf-3 (Specificity protein transcription factor 3): (RNAi) WBPaper00046953
- nhr-31 (Nuclear hormone receptor family member nhr-31): (allele) WBPaper00035075
- exc-1 (IRG-type G domain-containing protein): (allele) WB:WBVar00241508
- ifa-3 (Intermediate filament protein ifa-3): (RNAi) WBPaper00004761
- vha-1 (V-type proton ATPase 16 kDa proteolipid subunit c 1): (RNAi) WBPaper00027697
- exc-7 (RRM domain-containing protein): (allele) WB:WBVar00241590
- exc-4 (Chloride intracellular channel exc-4): (allele) WB:WBVar00241553
- nhr-67 (Nuclear hormone receptor family member nhr-67): (allele) WBPaper00035106
- vha-4 (V-type proton ATPase 21 kDa proteolipid subunit c''): (RNAi) WBPaper00027697
- C08F8.10 (ncRNA): (allele) WBPaper00035106

Further genes annotated to more specific terms (10):
abi-1 adn-1 adn-2 gck-3 lin-17 mau-2 mig-10 pat-3 rig-6 wnk-1
